ztf-7 (Zinc finger protein ztf-7)
Caenorhabditis elegans, TFLink, small- and large-scale evidence

Targets (666):
abcf-2, abhd-11.2, abtm-1, acdh-9, acin-1, aco-2, acox-1.1, acs-2, acs-4, adah-1, adm-4, air-2, ajm-1, akap-17A, akt-2, alg-5, algn-13, algn-14, alh-9, ani-1, ant-1.1, apb-1, aps-1, aqp-10, aqp-9,
arf-6, asb-2, atad-3, atg-16.1, atg-18, atg-9, atg9, atp-1, atp-3, attf-2, atx-2, bag-1, bath-36, bath-42, bgal-1, cap-2, cav-2, cbp-1, ccnk-1, cct-1, cct-5, cct-6, cct-8, ccz-1, cdc-6,
cdk-11.2, cdk-5, cdk-9, cec-5, ced-5, ced-9, ceh-38, cel-1, cept-2, cest-8, cgp-1, chmp-7, chst-1, clec-126, clec-57, clsp-1, clu-1, cnb-1, cnk-1, cnnm-2, cnt-1, cogc-2, cogc-3, cogc-4, col-185,
col-72, col-8, copa-1, copz-1, cox-10, cox-14, cox-5A, cox-5B, cox-6A, cox-6B, cox-6C, cpf-2, cpn-3, cpr-3, cpr-5, cpr-8, cpsf-1, cpt-2, crh-1, csb-1, csn-1, ctf-4, ctsa-4.1, ctsa-4.2, cua-1,
cul-4, cup-14, cyc-1, cyc-2.1, cyk-3, cyn-1, cyn-10, cyn-3, cyn-4, cyn-7, cyp-33C6, cyp-33C7, dad-1, daf-14, daf-16, dagl-2, dbt-1, ddp-1, ddx-15, dgat-2, dhhc-7, dhrs-4, dhs-11, dhs-21, dhs-8,
dif-1, din-1, dld-1, dnj-11, dnj-13, dnj-19, dnj-28, dnj-29, dnj-9, dnsn-1, dot-1.1, dpm-3, dpy-27, drh-1, drr-2, ears-2, eat-16, edc-4, eef-1A.1, eef-1B.1, eef-1G, eef-2, egl-30, ego-2, eif-2Bbeta,
eif-2Bgamma, eif-3.B, eif-3.C, eif-3.D, eif-3.E, eif-3.I, eif-3.J, eif-6, ekl-1, ekl-4, emb-1, emb-4, enu-3.1, epg-6, epg-9, erfa-3, erh-1, exo-1, exos-3, farl-11, fars-1, fbxa-19, fbxa-190, fbxa-3, fbxa-37,
fbxa-59, fbxa-60, fbxa-63, fbxa-74, fbxa-79, fbxa-80, fbxa-82, fbxb-58, fbxb-7, fbxb-72, fbxb-85, fbxc-19, fbxc-58, fib-1, fkb-6, flcn-1, fld-1, frg-1, frm-10, fust-1, gbf-1, gbh-2, gcn-1, gcy-35, gex-3,
gfi-3, glo-4, glrx-10, gmps-1, gpap-1, gpcp-2, grld-1, gst-18, gst-27, gst-43, gsto-1, gtbp-1, haf-3, haf-6, har-1, hcp-6, hex-3, hgo-1, hint-3, his-1, his-24, his-3, his-4, his-48, hmg-1.2,
hmgs-1, hpo-12, hpr-17, hrg-1, hrg-2, hrg-3, hrg-4, hrg-6, hrg-7, hrpu-2, hsp-6, hsr-9, hst-2, hxk-2, hxk-3, icd-1, ife-2, ifet-1, iff-2, ify-1, ima-2, imb-1, immp-1, immt-1, impt-1,
ins-39, ints-1, ints-2, ipla-6, irg-2, iscu-1, jmjd-4, jun-1, kbp-4, kel-3, kgb-1, klo-1, klp-18, knl-3, kvs-3, lact-9, lap-1, larp-1, lars-1, lbp-3, lem-4, let-607, let-630, lev-9, lgc-25,
lgc-52, lgg-2, lig-4, lin-23, lin-46, lin-53, lin-54, lin-7, lipl-4, lpd-3, lpd-9, mafr-1, mak-2, malt-1, manf-1, mans-3, mask-1, math-14, math-33, mbk-1, mcrs-1, mdf-1, mdf-2, mdt-18, mdt-19,
mdt-6, mek-5, mekk-3, mes-2, metl-1, mev-1, mics-1, mif-4, mig-22, mig-5, mnk, mog-4, mom-1, mpz-5, mrck-1, mrg-1, mrp-5, mrpl-15, mrpl-17, mrpl-18, mrpl-23, mrpl-28, mrpl-32, mrpl-45, mrpl-49,
mrps-16, mrps-35, mrps-7, mrt-2, msra-1, mtcu-2, mtss-1, mut-15, nap-1, nas-10, nasp-2, ncx-6, nduf-9, ndx-6, nep-8, nfm-1, nfx-1, nhl-3, nhr-104, nhr-132, nhr-135, nhr-142, nhr-202, nhr-238, nhr-255,
nhr-291, nhr-3, nhr-32, nhr-47, nhr-49, nhr-56, nhr-58, nhr-90, nhx-5, nifk-1, nlp-4, nol-10, nol-56, nol-58, nola-3, nos-3, npp-10, npp-14, npp-20, npp-3, npp-8, nra-2, nra-3, nrde-2, nrde-4,
nspc-17, ntl-11, nucb-1, nuo-2, nurf-1, nxf-1, nxt-1, oac-54, oga-1, orc-1, pabp-2, pafo-1, pals-14, pals-6, par-2, pbs-1, pbs-2, pcaf-1, pcca-1, pck-2, pcmd-1, pcn-1, pcrg-1, pdhk-2, pdi-3,
pdi-6, perm-3, pfd-1, pfd-6, pgph-3, phb-1, phb-2, phf-14, phm-2, pie-1, pifk-1B, piit-1, pinn-1, pkd-2, plp-1, plrg-1, pmp-4, pola-1, polh-1, ppgn-1, pph-4.1, ppm-1.G, pqn-27, pqn-39, pqn-41,
pqn-42, pqn-70, pqn-87, praf-3, prp-19, prp-8, prpf-4, puf-9, pus-1, rab-18, ragc-1, ran-5, rbc-2, rbd-1, rbg-3, rbm-25, rbm-5, rbm-7, rde-10, rde-2, rde-4, rfc-4, rfl-1, rheb-1, rme-1,
rnf-1, rnh-2, rnp-6, romo-1, rpb-11, rpl-11.2, rpl-12, rpl-14, rpl-15, rpl-18, rpl-18A, rpl-21, rpl-22, rpl-23, rpl-23A.2, rpl-24, rpl-28, rpl-29, rpl-3, rpl-31, rpl-35, rpl-35A, rpl-37A, rpl-38, rpl-7A,
rpn-11, rps-10, rps-12, rps-13, rps-15, rps-15A, rps-17, rps-19, rps-20, rps-23, rps-26, rps-27A, rps-28, rps-3, rps-3A, rps-4, rps-6, rpsa-1, rpt-2, rpt-6, rsd-3, rsl-24D1, rsp-1, rsp-2, rsp-3,
rsr-1, ruvb-2, sas-4, sas-5, sax-1, sax-2, scc-2, sco-1, scyl-1, sdha-1, sec-16A.2, sec-24.1, sec-3, sec-61.B, sec-61.G, seip-1, sel-1, sel-10, serp-1.1, set-16, set-21, set-26, sfxn-1.5, simr-1, sin-3,
sip-1, sir-2.2, ska-1, ska-3, slc-30A5, slrp-1, sly-1, sma-2, smg-2, smgl-2, smr-1, sms-2, snb-1, snr-4, soc-1, sod-2, sop-3, sor-3, spas-1, spat-2, spc-1, spcs-2, spcs-3, spe-39, spe-46,
spe-48, spk-1, spn-4, spr-2, sqd-1, sqv-3, srd-35, sre-23, srh-89, sri-5, srlf-36, srw-7, srz-97, ssup-72, sti-1, sucl-1, suco-1, sup-35, supr-1, swp-1, sws-1, swsn-3, swsn-6, syf-2, sym-4,
syx-5, szy-20, taf-11.3, taf-8, tag-10, tag-124, tag-280, tag-281, tag-322, tag-65, tba-2, tbc-11, tftc-1, tgn-38, thoc-5, thoc-7, tiar-2, timm-17B.1, timm-23, tin-9.1, tmbi-4, tmem-107, tom-1, tomm-20, top-2,
trap-1, trap-3, tre-1, trm-1, trm-2A, trpp-9, trr-1, tsp-21, ttc-7, ttr-45, ttr-48, tub-2, twf-2, ubq-2, ubql-1, ubxn-2, ucr-1, ucr-2.1, ucr-2.2, ufd-3, uggt-1, ugt-12, ugt-13, ugt-21, ugt-26,
ugt-49, ugt-50, ugt-62, ugtp-1, umps-1, unc-16, uri-1, urm-1, usp-14, usp-3, usp-39, usp-48, vbh-1, vha-1, vha-12, vha-15, vha-8, vig-1, vnut-1, vps-2, vps-25, vps-32.1, vps-4, wdr-23, wdr-46,
wee-1.3, wht-3, wip-1, wrb-1, wrm-1, wrt-3, wve-1, xbx-9, xdh-1, Y74C10AM.1, zak-1, zfp-3, zip-2, zip-4, zipt-7.1, zwl-1
